Organism: Caenorhabditis elegans
Source: WormEnrichr library GO Biological Process AutoRIF Predicted zscore
Set type: genes predicted for the term from their co-expression with genes already linked to it

Genes (200):
scd-1 dgn-1 zag-1 F38B6.6 C16H3.3 chts-1 F52G3.1 F43B10.1 cdh-9 asd-2 ZK287.1 marc-4 dpy-27 C06B8.7 M03D4.4 arrd-25 F47G4.4 F46H5.4 nhr-25 somi-1 lin-17 epc-1 C17H11.6 madd-2 dpy-21
frm-5.1 bam-2 sax-3 miz-1 cutl-16 nhr-43 cwn-2 pptr-1 pqn-41 ebax-1 nsy-4 dip-2 T19C4.1 set-19 apb-1 nra-3 C02B10.3 C11E4.6 F57A8.1 cutl-28 grdn-1 ceh-48 ttx-1 kin-20 wrk-1
hpk-1 W03G11.4 dlg-1 fln-2 K04B12.2 afd-1 inx-5 tlp-1 ptp-1 ttyh-1 agr-1 gldi-4 nab-1 F35D2.3 rgl-1 let-526 rho-1 hmr-1 kal-1 pha-4 nhr-91 mig-10 dyf-7 W06H8.6 gldi-7
ptp-3 cbp-1 apl-1 plx-2 atf-2 igcm-3 T28D6.4 F58H1.5 cey-1 magu-2 lin-59 K09F5.6 magu-4 let-60 sdn-1 Y64G10A.7 F20C5.6 spc-1 nsy-1 unc-70 bed-2 C35E7.4 klc-2 syd-2 vab-3
C34F6.9 shn-1 F33G12.6 jmjd-3.1 zig-10 unc-83 daf-19 pros-1 F14B4.1 fbxo-11.2 mec-8 F57G12.1 sma-9 nlr-1 zfp-1 exc-4 eva-1 dep-1 tmc-2 flcn-1 sym-2 gei-13 efn-2 ncam-1 ftt-2
ceh-6 chd-7 iff-2 toca-1 C05A9.2 syg-2 alg-1 rsf-1 unc-5 lron-11 sdpn-1 egl-30 tsp-14 atgp-1 ncx-3 bicd-1 sup-37 dsh-1 mig-15 nhr-46 tsp-17 puf-9 unc-73 din-1 epn-1
F53B3.5 B0286.1 clc-6 ceh-20 ltd-1 ced-11 vab-23 unc-62 lgl-1 F26F12.3 Y67D8C.9 R148.5 ddr-2 unc-115 hhat-2 tag-278 T19C3.4 dys-1 smp-1 R03H10.2 ptrn-1 mig-38 skr-21 B0353.1 ldb-1
unc-112 F11D5.1 lrch-1 sup-12 hlb-1 ttbk-7 lit-1 syd-9 elt-3 tol-1 frm-2 attf-4 cst-1 atf-6 pmk-3 aqp-2 clc-8 F10G8.8 pac-1 pat-9 C05E11.3 prkl-1 ina-1 rig-1 F07C6.4

Gene set: nematode male tail tip morphogenesis (GO:0045138)
